Organism: Homo sapiens
Source: Enrichr library BioPlex 2017
Set type: proteins that physically interact with the named protein or belong to its complex
Resource: http://bioplex.hms.harvard.edu/

Genes (76):
ABLIM1, BIRC5, CCNC, CDK19, CDK8, CKAP4, CNTN1, CSNK1G3, DHRS3, EEPD1, EFNA5, ERICH5, FBXL19, FYN, GAP43, GNAQ, GNAZ, HPCAL1, HRAS, INPP5A, KIF2C, MED1, MED10, MED11, MED12,
MED12L, MED13, MED13L, MED14, MED15, MED16, MED17, MED18, MED19, MED20, MED22, MED23, MED24, MED25, MED26, MED27, MED28, MED29, MED30, MED31, MED4, MED6, MED7, MED8, MED9,
MPZL1, PAG1, PALM, POLR2A, POLR2D, POLR2I, POLR2J, POLR2M, PTPN11, PTPRG, PTRH2, RNF20, RNF40, RPAP2, SCCPDH, SGPL1, SMPDL3B, SPAG5, SRC, STX8, ULBP2, VAMP3, VAMP8, VTI1B, YES1,
ZMPSTE24

Gene set: MED21
